positive regulation of heart rate
Danio rerio, Gene Ontology annotations

Any process that activates or increases the frequency or rate of heart contraction.

Identifier: GO:0010460
Parent terms: is a regulation of heart rate; is a positive regulation of heart contraction
Aspect: biological process
Evidence codes: IBA biological aspect of ancestor

Genes annotated directly (3):
- adm2b (adrenomedullin 2b): involved in, IBA
- adma (adrenomedullin a): involved in, IBA
- admb (adrenomedullin b): involved in, IBA
